Organism: Homo sapiens
Source: KEA3, GTEx.coexp library
Content: genes co-expressed with the kinase across GTEx samples

Co-expressed genes (300):
A2ML1, ACOX3, ADH7, AFG2B, AMMECR1, ANXA1, ARF6, ARHGAP27, ARK2N, ARPC2, ASCC2, ATAD2B, ATG9B, ATP11B, B3GNT5, BACH1, BARX2, BCL10, BMAL2, C15orf62, C19orf33, C1orf116, C6orf132, CAPN1, CAST,
CCNK, CD99P1, CDCP1, CDK7, CDKN2B, CIMAP2, CLCA2, CLIC3, CLINT1, CLPX, CNFN, CPNE3, CRB3, CRCT1, CRNN, CRYBG1, CRYBG2, CSTA, CYSRT1, DAPP1, DDI2, DENND2C, DGKA, DHRS1, DIAPH1,
DSC2, DSG1-AS1, DSG3, DTX2, DUSP11, E2F2, ECM1, EDAR, EFL1, EHF, ELF1, EMP1, ENDOU, EPHA1, EPHA2, EPIST, EPS8L1, ERO1A, ESPL1, ESRP1, EVPL, EVPLL, F11R, FABP5, FAM135A,
FAM25A, FBXW10B, FHIP1A, FRRS1, FUT3, FUT6, GALNT1, GAPVD1, GBP6, GDPD3, GID8, GJB2, GLTP, GNA15, GNAI3, GPR157, GPR78, GPR87, GRB7, GRHL1, GRHL3, HBP1, HDGF, HECA, HES2,
IL18, IL1RN, INAVA, IPMK, IPPK, ITCH, IVL, KCTD5, KDM7A, KDM7A-DT, KLF3, KLF5, KLK10, KLK11, KLK13, KRT13, KRT4, KRT78, LAD1, LIN54, LINC00330, LINC00958, LINC01269, LINC02178, LPAR5,
LYPD2, LYPD3, LYPLA1, MAB21L3, MAB21L4, MACROH2A1, MAL, MAL2, MALL, MAPK13, MAPK6, MARCHF5, MARCHF7, MIR210HG, MOSPD1, MPZL2, MPZL3, MROH6, MTF1, MUC21, MYCBP, N4BP1, N4BP3, NAA20, NCCRP1,
NCK1, NIBAN2, NIPAL1, NLRX1, NMU, NOD2, NPEPPS, OTOP3, OTULIN, OXSR1, P2RY2, PADI1, PATL1, PAX9, PGGT1B, PGLYRP3, PGM2, PHACTR4, PIGN, PIM1, PITX1-AS1, PKP3, PLEKHF2, PLEKHM1, PLEKHN1,
PLIN3, PPL, PPP2R2A, PPP4R1, PRDM1, PRICKLE3, PRRG4, PRSS27, PTBP3, PTK6, PYM1, PYROXD1, RAB10, RAB25, RAB5IF, RABGGTA, RAET1E, RAET1L, RAP2B, RCOR1, REEP4, RELCH, RHCG, RHOD, RIPK4,
RIT1, RNF169, RNF222, RNF223, RNF225, RPIA, RREB1, S100A14, S100A16, SACK1A, SACK1H, SAMD9, SCAMP2, SCEL, SCYL2, SDCBP2, SERPINB1, SERPINB13, SERPINB2, SERPINB3, SERTAD2, SH2D3A, SH3BP1, SH3GL1, SIRT7,
SLC12A6, SLC25A43, SLK, SMAGP, SMAP1, SOWAHC, SP1, SPINK5, SPINT1, SPRR1A, SPRR3, SQOR, STK24, STMP1, STN1, SULT2B1, TACSTD2, TBC1D22B, TCAF2, TCP11L2, TDG, TET2, TGM1, TGM3, TICAM1,
TMEM154, TMEM184A, TMEM40, TMEM45B, TMEM79, TMOD3, TMPRSS11A, TMPRSS11B, TMPRSS11BNL, TMPRSS11D, TMPRSS11E, TMPRSS11F, TNFRSF10A, TOM1, TP53I3, TPRG1, TPRXL, TRIM16, TSG101, TTC22, TTC9, TUT7, TXNDC17, UBAC2, UBALD2,
UGT1A7, USP6NL, VAMP8, VAV3, VPS25, VPS4B, VSIG10L, VTI1A, WDR26, WDR55, YOD1, ZBTB5, ZBTB7B, ZDHHC13, ZDHHC5, ZNF185, ZNF426, ZNF431, ZNF562, ZNF654, ZNF770, ZNF800, ZNF823, ZSWIM4, ZW10

Kinase: RIOK3 (RIO kinase 3)
